histone H4K20 trimethyltransferase activity (GO:0140943)
Homo sapiens, miEAA, GO Annotations indirect mature

microRNAs (99):
- hsa-miR-5194
- hsa-miR-26b-5p
- hsa-miR-324-3p
- hsa-miR-525-5p
- hsa-miR-8062
- hsa-miR-6764-5p
- hsa-miR-6829-3p
- hsa-miR-4731-5p
- hsa-miR-4722-3p
- hsa-miR-423-5p
- hsa-miR-484
- hsa-miR-6791-3p
- hsa-miR-1976
- hsa-miR-4639-3p
- hsa-miR-1297
- hsa-miR-876-3p
- hsa-miR-1295b-3p
- hsa-miR-3184-5p
- hsa-miR-6787-3p
- hsa-miR-6734-5p
- hsa-miR-4726-3p
- hsa-miR-6894-5p
- hsa-miR-3664-5p
- hsa-miR-6840-3p
- hsa-miR-18a-3p
- hsa-miR-4652-3p
- hsa-miR-3149
- hsa-miR-3605-5p
- hsa-miR-26a-5p
- hsa-let-7b-5p
- hsa-miR-6864-3p
- hsa-miR-2115-5p
- hsa-miR-7855-5p
- hsa-miR-3135b
- hsa-miR-5089-5p
- hsa-miR-520a-5p
- hsa-miR-8055
- hsa-miR-1265
- hsa-miR-106a-5p
- hsa-miR-6513-3p
- hsa-miR-5001-3p
- hsa-miR-6738-5p
- hsa-miR-3652
- hsa-miR-6505-5p
- hsa-miR-3155a
- hsa-miR-4465
- hsa-miR-125a-3p
- hsa-miR-2392
- hsa-miR-6836-3p
- hsa-miR-552-3p
- hsa-miR-4294
- hsa-miR-4430
- hsa-miR-323a-5p
- hsa-miR-129-5p
- hsa-miR-6794-3p
- hsa-miR-4279
- hsa-miR-3167
- hsa-miR-1180-5p
- hsa-miR-501-5p
- hsa-miR-193b-3p
- hsa-miR-500a-5p
- hsa-miR-34a-5p
- hsa-miR-4710
- hsa-miR-3155b
- hsa-miR-6727-3p
- hsa-miR-5589-5p
- hsa-miR-4743-3p
- hsa-miR-122-5p
- hsa-miR-296-3p
- hsa-miR-30b-5p
- hsa-miR-7-5p
- hsa-miR-16-5p
- hsa-miR-150-5p
- hsa-miR-6506-5p
- hsa-miR-3186-5p
- hsa-miR-6747-3p
- hsa-miR-1914-3p
- hsa-miR-6778-3p
- hsa-miR-5683
- hsa-miR-1915-3p
- hsa-miR-4698
- hsa-miR-186-3p
- hsa-miR-3180-5p
- hsa-miR-7114-3p
- hsa-miR-619-5p
- hsa-miR-876-5p
- hsa-miR-148a-5p
- hsa-miR-6782-5p
- hsa-miR-5698
- hsa-miR-6758-3p
- hsa-miR-6888-3p
- hsa-miR-627-3p
- hsa-let-7e-5p
- hsa-miR-411-5p
- hsa-miR-6807-5p
- hsa-miR-140-3p
- hsa-miR-3672
- hsa-miR-504-3p
- hsa-miR-1304-3p
